Disease: cranioectodermal dysplasia 1
Species: Caenorhabditis elegans
Database: Alliance of Genome Resources disease annotations
Description: A cranioectodermal dysplasia that has material basis in homozygous or compound heterozygous mutation in the IFT122 gene on chromosome 3q21.
Identifier: DOID:0080803
Synonyms: CED1; Levin syndrome I
Parent terms: is a cranioectodermal dysplasia
Evidence codes: IEA electronic annotation

Associated genes (1):
- daf-10 (Intraflagellar transport protein 122 homolog): implicated via orthology, IEA based on IFT122 (Hsa)
